# 16715129-SuppTable4

Organism: Homo sapiens
Source: Harmonizome dataset GeneSigDB Published Gene Signatures
Set type: PubMedID
Association: gene-PubMedID associations by PubMedID of publication reporting gene signature
Measurement: association by data aggregation

Genes (464):
LMBR1L CSNK2A1 PRCP GORASP1 MLF2 NOA1 LRP1 LRRCC1 CCNT1 CFHR3 IARS2 ELL2 LRP1B RHBDD2 ST8SIA3 MCAM SLC1A6 KLRC4 TLR3 IL6ST FSD1L SYCP2 IFRD2 ACAT1 AKR1C1
SLC25A6 DYNC2H1 MBD6 DDX23 CCNC GATB JAG2 RAB11FIP1 TRAPPC13 MARCKS PICALM PLGRKT ADAM32 NT5DC2 XPNPEP1 HIGD1A TRIM33 BIRC2 TLR9 CACNA2D2 MCM3 PSMF1 BTBD10 APC APMAP
CASP3 PPP1R13B COMMD10 TCAF1 HTN1 GLUD1 DDX3Y M6PR NEMP1 TOPORS CCL26 PRTFDC1 FAM120A CDCA4 ANKRD49 SCRG1 PRPS2 POR GOLGA4 NDUFA5 SLC12A2 CRYBG1 NACA RPGR PSIP1
MID1 MTMR2 OVOL2 SIKE1 CKB SAP18 PLAT EP400 PCNA STOML2 TMEM209 RAB6A RAB18 BIN3 EZH2 DAG1 UBP1 CILK1 ORMDL2 DNMT3L COX14 SLF1 TNFSF11 TRIO SMAD5
SSRP1 SLC4A2 SIK2 CLNS1A TAP1 AIG1 DLAT POLR3F MRPL13 TRIP13 PPWD1 USP4 HIKESHI SENP1 PREP CDC7 AP4B1 UBE3C LDAF1 ERI2 CEP57 POU6F1 FXYD6 TGFBR1 LYRM2
ZNF140 HR APEX1 AURKAIP1 WDR1 RAB5A TPR HINT2 TSPAN31 INTS4 CCNH THRSP TSPAN12 CLEC3B C1RL RAN WBP11 FOLR3 ISG20 SLC23A2 ITGA2 JAGN1 STK35 NCKIPSD KDR
RAB23 MTRF1 LACRT AIRIM CHMP5 DDX46 BAG5 ACSS1 MRPL48 UPK2 DNAJC1 LINGO1 MMP17 IFFO1 CLGN SCARA5 STT3A LMO3 CFAP298 FOCAD SRSF2 RCAN2 IL11RA PRPSAP1 DCK
N4BP2L2 CELSR1 HOMER1 SRPRA BIK SPDL1 CFAP68 NPAT F13B PUS1 POU4F2 LUC7L2 ATP6V1F PHTF1 CLASP2 FRA10AC1 PAXIP1 KLHL25 ASCC3 CDC25B PTCD2 DERA MNX1 UBE4A HYAL2
SGCE NSMAF ADAM9 MFF NUP58 ARF4 VBP1 USP19 TMEM106C SNX5 CARD18 PSMD12 PCDHB15 ZFAND6 REV3L FZD4 PNOC STYK1 RPS4Y1 ROR1 SORL1 MRPS27 STAP1 SFRP1 USP45
SFSWAP SIGLEC1 FAM90A1 SHMT2 MRPS6 CELF2 GSTA4 CMSS1 NEK4 AP3B1 KBTBD7 ST14 NDUFS4 BSN KIF5B RIOX2 GIMAP4 TRIB3 BMP2 RPUSD4 F2RL1 SEC23B ARHGEF39 NCKAP1L NAA20
RPF2 LIMA1 APIP IDI1 CTSC OSGEP DSTN APOBEC1 YBX3 GMPPB SLC12A7 RBM6 ZMYM2 AKAP4 MBNL2 LRRC42 SVIL MANF TMPRSS3 SLC52A3 MTA1 PRSS23 CDKN2A TXNL4A PIH1D2
ATP5MJ AOX1 OR51E2 USP12 CYB5A ZNF777 KLF15 MAPK10 RIPPLY3 MDH2 HHIP PHIP UBAP1 COL7A1 UNC5C FNTA LRRC61 ASB15 NOP58 BEGAIN SDHD ZBTB39 BRCA2 TPM2 PAK1
MTMR9 QRICH1 CEP170B FAM110A ITIH2 PEX3 KAT6A RRBP1 RERG NSA2 OS9 COPS7A OMG CRHBP MYEF2 KDSR GNL2 SDCBP GABRG2 EIF4E2 ZC3H12A PLRG1 ADAM10 NRIP2 EIF1B
PPME1 AKT1 SUPT20H TMEM25 FSTL1 JAKMIP1 TNFAIP3 ARHGDIB AQP6 COA8 ATN1 DRC2 CASD1 NLN DYNLT3 AGFG1 TIMM10B MRPS31 PPP2R2A DDIT3 ERP27 SEC11C CLTA DNAJC14 HMGN3
SORBS2 SMARCC1 NR3C1 LRTOMT OSTF1 ADAMTS15 VGLL4 CMYA5 IQSEC1 CENPQ CST3 FECH LCMT1 SLC4A11 ERI1 POLR1E ACRV1 SLCO1A2 SLC25A38 USP46 ROCK1 MGAM DSCAML1 TSFM CASP4
PRNP CST8 IFRD1 PRPF18 PHLPP1 PCDHB10 CEP15 UBE2R2 ATP1A1 NOL6 MUCL1 ADSL PTPRA ATP6V0E1 FOXO1 ZFYVE21 HMMR RPUSD3 HSPA14 NKAPD1 PPM1M POC1A OPRPN ALG8 BCAS2
BLOC1S1 TXLNGY GAS1 GLCE GOLGA3 CAMK1D HIVEP2 FBXO9 NDUFB6 WDR41 SLC25A31 SLC38A2 TRIM68 PHYH SRP72 QARS CLP1 NUP210 HYLS1 SNAPC3 ENPP4 FNDC3B RAB3GAP2 RCAN1 CBR1
EMC3 GRSF1 ASF1A ABHD5 OPN3 POLB NAV2 PUS3 RHBDD1 MED7 ABHD14B EIF5 MTO1 CAPN7 ACSL1 RMND1 OSBP ZNF302 RECQL ATP5F1C THNSL1 CALML5 PLEKHB1 FOXJ2 MTRR
MRPS26 FBN1 HCCS RHOC NCAPD2 GDI2 ALG5 DDX4 DHX30 CCL19 DAZAP2 NKIRAS1 WNT10B WARS1

Study: PMID:16715129
Link: http://genesigdb.org/genesigdb/signaturedetail.jsp?signatureId=16715129-SuppTable4
